# Dorsomedial nucleus of the hypothalamus, posterior part

Organism: Mus musculus (genes given as human orthologs)
Source: Harmonizome dataset Allen Brain Atlas Adult Mouse Brain Tissue Gene Expression Profiles
Set type: tissue
Association: gene-tissue associations by differential expression of gene across tissues
Measurement: gene expression by in situ hybridization

High expression (830):
SYCE1, RBL1, SLC12A4, ANKS6, OR56A3, SLC35E4, GALNS, CCDC78, CSN2, TMX1, SOX11, AK2, IL17F, TTLL8, MINDY4, MARVELD3, GTF3C2, FOXB1, C5, SWSAP1, MCFD2, ZP3, NLGN2, ZMYM5, ATP8A1,
MAP3K19, MRGPRE, ADAMTS1, PNMA3, BAG2, COL22A1, USP22, PFDN5, FHL1, PRPSAP2, NR0B1, GPR171, RS1, GPR45, ODAD4, CPA4, HSPA13, ADAM7, PRSS33, IL10RB, RRM2B, BUB3, OR5AR1, TRO, OS9,
PKP3, PLAGL1, RSPH3, ZNF519, KIF4A, CUTC, TSTD1, DUSP11, NAA20, ATOH1, SETDB2, MSRB2, UCP1, GART, PUSL1, HINT2, SPTLC3, ZDBF2, GASK1A, HPX, NAPEPLD, GPLD1, ADRA2A, PSMB4, SAMSN1,
POLDIP3, SYT5, NKTR, GZMK, SMAD5, ZMYM4, DPH2, GFRA3, ASB4, IQCB1, MEMO1, NR5A1, N4BP1, PGRMC1, ZMYM3, LEPR, TSPAN12, TM2D3, DYNC2H1, KLHL10, MAK, CDC7, GAL, SENP7, ORMDL3,
RMDN1, NLRC4, GPR50, ALG5, MACROH2A1, NFRKB, GSTZ1, TRA2B, BRWD1, ZFR, LIMK1, ATG2B, RCN1, MAD1L1, CCDC180, MTHFD2L, IKZF4, TIMP1, SWI5, ZFYVE27, LY96, CD8B, C2orf68, FSCN2, TMEM175,
AAMP, KDM5A, FAM161A, ATP2C2, USP29, HUWE1, RHBDD1, SLC49A4, TNFRSF19, PMCH, SARAF, ITIH3, STK33, ATIC, STARD3NL, CCNC, MOB3A, CCL24, QPCTL, SCRG1, AGBL2, PRMT1, KCNE3, AKAP8L, RAB2A,
ADIPOQ, PXYLP1, CAMSAP1, CLEC1B, MS4A8, GPC4, PPP1R14C, SGCZ, SLC35F5, ADAM29, EEF1G, DONSON, PPM1N, GRIK1, CTXN2, GPR35, FEZF1, C1orf146, PACC1, PDILT, MYCBPAP, RNF128, RAB9B, GDPGP1, IRF8,
CDH2, ZNF580, AMY2B, CMIP, MOV10, BRCA1, SAMHD1, CISH, EBPL, CCDC15, DNAJC16, MESD, TENT5A, MRPS34, DDOST, NYAP1, AGRP, ESYT3, BSX, N4BP2, SEMA4F, MAGEL2, SPATA24, DPEP2, ACIN1,
SNAPC1, RIPK2, FRAT1, GCK, MBOAT7, C22orf23, ASPM, KIFAP3, ZCCHC18, C11orf91, ELP2, NUP88, SLC7A1, CROCC, OAF, CDHR2, ASCL2, FBXL19, SPAG16, SPEM2, GALR1, B4GALT4, CNFN, PDIA6, RPL31,
TAF9B, DCAF7, OVGP1, ORMDL1, NSUN6, GLYR1, TEKT1, CNN2, IFT27, FBXO10, LRRC72, RPL10, CNR2, FXYD6, SETD5, EIF4E3, RP1L1, PCDHGC4, PCSK1, LCA5, DNAH1, SLC37A1, RPS12, SETDB1, PRKACB,
NIPAL3, LSAMP, INTS3, SDC2, LYG2, IL4R, CHMP2A, AHCY, MED21, RABL2A, HERPUD1, RPS27L, GPR101, PEG10, FZD9, KRTCAP2, EPCAM, RPL30, SSR1, AGXT2, SLAMF1, DLK1, GTF2I, SLC39A9, ATE1,
BCL2A1, POLA1, SURF4, GTF2H2, EPB41L4B, DAZAP2, FGF3, HDC, TTC4, CALCR, FAM20B, CACNA2D1, DDX39A, TTC12, ULK3, WSB1, HPRT1, IGDCC3, STRC, ITGAM, XRN1, OBI1, AMHR2, SCN7A, KLKB1,
TMEM126A, MTX2, NKAIN2, IPO9, PRKD3, GUCD1, ILDR1, CBLC, CYP21A2, ADGRE5, YME1L1, PAM, FAM227A, EFCAB9, CYP2J2, IAH1, HCRT, IL27RA, LARS2, TMEM247, RIC1, PLA2G6, DMTF1, MYD88, SIGLECL1,
MARCHF7, STK25, LGALS8, GNB2, ANAPC4, ABAT, BMP10, RTL5, RCCD1, ZCWPW1, NENF, PLXNA3, SEC61A2, SMARCA1, PNLIP, WDR6, KCTD10, PRSS50, GHRHR, GET1, DLEC1, DTNA, C19orf38, TBPL2, SRSF2,
CNGA4, KIAA1328, LY9, PKP1, ARMCX1, HFM1, C18ORF21, FTSJ3, TXNDC17, ISL1, RAD51B, PTPRN, TMEM67, ATP13A4, TMEM179, DNAJC17, KDELR2, SLC17A9, VIT, TYR, GSX1, SRSF1, IST1, EMC6, DYNLRB1,
ARHGAP27, DDX55, SLC5A3, PRMT2, RPL3L, PCSK1N, DICER1, C5orf34, SND1, FKBP6, FNDC9, RNASE2, RPS24, NTRK2, DRC1, UMPS, TCEA2, PODXL2, TMTC4, HAND1, CST5, FAM216A, BBS9, HMGN1, CARTPT,
TRMU, RPS19, NIPAL4, TAF12, PCBD1, SLC1A4, CRELD2, TGFBR1, F8, AVIL, ASTN1, GARNL3, DOCK7, GPX3, GJD4, ZNF202, GATA5, GNAI2, INHBE, CFAP77, AIDA, NOP58, TMEM106C, ESR1, UCN3,
GRN, GGNBP2, IFNLR1, MARVELD1, TAC3, NXPE2, MTNAP1, NTPCR, CLCA2, ZFP57, ETS2, BCAS1, NGB, EXOC3, ALKBH4, HYOU1, TACR3, MAGEH1, ATG16L2, SLC16A3, TMED10, MOSMO, TRMT2A, GATC, GLP1R,
NOVA1, TNFRSF10A, SOX2, PSME1, TNRC6B, AADAT, ECE2, CST11, CRB1, COL6A6, CGREF1, KRTAP13-2, MAPK1IP1L, LRRC46, LOC728392, RNF135, KISS1, APOA5, ERP29, CTH, ACADVL, RIOK3, FKBP15, LTC4S, RPN1,
INAVA, HPDL, GABRQ, ANKRD65, POPDC1, FZD5, CCDC82, ACOX1, MFAP5, CD163, C10orf53, DSCC1, OXSR1, ARL4A, SULT2B1, XIRP1, GALNT2, ACBD7, CUL7, WDR27, ZMIZ2, MFSD2A, NDUFAF8, FNDC3B, IGSF1,
KANSL2, SSTR1, RPS8, TMPO, SPINT2, SENP6, MAP1S, BBS10, SDK1, ADGRG1, REST, ZNF25, POLR1D, HTRA2, MICU2, SLC13A5, CYBB, DYTN, GRTP1, GPR19, LRCH1, SGPP1, GDPD2, RPS25, RMDN2,
BLCAP, CCDC138, NUP205, KLK12, EID2B, ANAPC5, CDX2, PCDHA11, LRIT2, C14orf180, CDC14A, CHCHD1, BAIAP3, STX3, DNAH7, KLHL36, PPEF2, ZNF764, ALDH1A3, TP53, FAM193A, ADCYAP1, LSM14A, ALDH4A1, LRRC45,
MAN2C1, SIRAL2, MSLN, COQ8B, KEAP1, PCYOX1, PHF1, IFT81, NPL, LYPD6, SPEF1, SHISA2, APEH, PTBP1, TMEM176B, NNAT, DNAH2, CEP68, ANKMY2, ABHD8, AP3D1, DNAJB9, CEACAM1, KLK14, CD99L2,
LY6H, XBP1, A1BG, ERO1A, TTC8, PLA2G1B, PEX12, AATF, NEURL3, XPO6, CADM1, CHID1, IL7, HACD4, IGSF8, HUS1B, SETD4, PLXNC1, MAPK15, PRPF3, FOXJ2, PLD3, RPS23, MBD6, PLEKHM1,
STX16, VKORC1L1, TMEM183A, HSD11B1, TG, TEAD2, PLK4, F2RL2, CHAF1B, SPMAP1, TGDS, BAHCC1, SPINDOC, GNL3L, TMEM222, HAP1, DCAF12, RBM5, NRM, ASL, LONRF3, FXR2, CXCL10, TLL2, MTERF3,
SP4, FBXL13, TRAPPC12, TCF3, BANK1, NUP210, UGT2A2, ART5, RNF121, PIK3C2G, MAOA, TOP3A, VSIR, TEX22, TOMM20, ZNF43, IL4, BTF3L4, PCBP4, FBXO17, CHD1L, PHKB, TP53RK, ERG, CEP15,
RPL15, LRRK2, TMPRSS11A, BCL3, ELF1, EMP1, LANCL3, KMT5B, PRKRIP1, KRABD3, FUCA2, IL6R, REV3L, GPR146, FGFR3, RPS11, CARMIL3, SYTL4, ARMC12, CYYR1, RDH14, ZFP64, NDRG2, FBP2, B3GNT1,
NEMP2, TEDDM1, ANKRD2, BLK, SELP, TMEM212, DNAJC11, SPZ1, IDS, PICK1, UTP14C, GPR174, PRRT4, SCG2, VMO1, CFAP44, AKAP8, PRR14L, DNAI4, KIAA0753, GLO1, OGFOD1, IL36A, NXPH3, FAM76B,
TRIM56, RPS6KA5, TLR9, ITGA10, UGT2B10, SYT10, ADCK5, TBCK, AKR1B10, UNC5D, DPT, ZNF639, CIMIP4, CLK1, SNAPC3, ZNF445, BRD1, NSG2, MINAR2, HSPA5, OR4Q3, PMPCA, PBX1, FGGY, RBM11,
MRNIP, KCNG3, NPVF, GTSE1, EIF3M, FAH, FOXJ1, LFNG, SAMD14, ELL3, CEP170, ALPK3, RIMKLB, WDR44, CEBPA, FTH1, RER1, RPS3, PPP6C, IP6K2, TBC1D12, PLCD1, AKR7A2, TRIM45, ERH,
PARD6B, ODAD1, MAN2B2, FBXW5, TMEM87B, PSMC2, RNF183, LANCL1, TGFB2, PIGL, BEX1, MKI67, NDFIP1, TLR2, ADAMDEC1, UHRF2, USP11, AFF4, CALCRL, QNG1, CASP4, SCN9A, ECEL1, NOTCH4, OMP,
NTAN1, PITPNM1, OSTC, C1GALT1C1, VWA3A, PCDHGB5, GC, OR8H1, RING1, AMT, UFSP1, TEX11, MRPS31, YY1, DMBT1, TM9SF4, SLC35A5, C10orf90, SERGEF, CSPP1, USP24, RPL35, CRISP2, CPSF7, TMED7,
KMT5C, GPALPP1, GDPD3, EIF4E, OPRK1, NUP155, GAS2L1, ALDOB, NUB1, CASP6, PGRMC2, CRABP1, S100PBP, COX17, CD180, SAV1, ZCCHC12, FCER1G, LRRC36, TRHR, MASP2, PRMT6, VAT1, TMEM9, CRTC3,
SLC5A9, ECI2, EXOSC10, LMO4, CRYBG2

Low expression (749):
UBE2W GPHB5 PABPC1L DPH1 TKTL2 DEPDC1B VWA3B ZBTB35 ADGRF3 CD40LG MUC5B MS4A1 TTC36 COQ3 KDM7A UNC50 TBXA2R GCM1 FHDC1 PTCD3 OVOS2P PPP3CC USF3 POLRMT ANKMY1
LRRC8B ANKRD12 ZWILCH ABHD6 SUCNR1 AOC3 WNK4 GXYLT2 SPRY3 MRPL46 FURIN GPR155 BAG5 ADRA1D CCDC166 TMEM106A CHIT1 GPR160 SLC4A10 LRRIQ3 IRAK1BP1 GTSF1L KLK8 KIF9 TAS2R38
ADARB1 UBQLN3 DDX28 FGFBP3 TTC39B AMDHD1 SPECC1 APOB TCF20 C16orf46 UBE2G1 REPS2 HEPACAM2 PYROXD1 TTLL11 SACK1A LRRC39 SLC51B CKMT2 TMEM230 MYO5C CYP1A2 GORAB GPR150 TPPP2
H2BC7 ZNF804A EXOC2 KLHL6 C1QTNF5 C17orf67 MOB3C MAN1C1 OR6K2 PLPP6 IFI16 CABCOCO1 EPHA2 CRLF1 MRPL55 PACRG TRIML1 RECQL SKP2 SPPL2C FGD4 CACNB4 SSTR4 ITGB4 MAD2L1
MKNK2 VTI1A TGS1 CTNNA2 AMTN PRR16 PKD1L3 SCN1B SLC25A53 COL5A1 DDIT4 ASB10 RAB33B ATG4C MLLT6 ACBD6 MVP SLC28A1 STK10 MZB1 TPRKB ZNF174 ARAP3 FLT4 CCDC102A
RGS7BP C5AR2 YIPF1 RNF4 LIPN ALOXE3 GPBAR1 CDK6 ITGA9 B4GALNT3 DLGAP3 LSM14B OPA3 SORT1 NFATC4 XYLB AADACL4 CDS1 LGI2 SLC36A3 ADCY9 PAQR3 BOLA1 TUFT1 GLCCI1
PC AREL1 TMEM170A IER5 OARD1 GNAT3 KLHDC7A ANKRD53 KCNS2 KLHL38 CYP2R1 ESF1 BCAS2 ESCO2 GPR63 AFAP1 ENTPD7 IL13 GRXCR1 NOX3 LTB TMED6 SEH1L CFAP70 DHX38
WDR62 USH2A ZNF707 PXMP4 TTC9 DPP7 SPATA25 ZKSCAN3 INIP EPN3 CPAP MYLK4 GINS3 HOXD3 LPIN3 ACTG2 ABCD2 RAB7A G0S2 IRAK4 KCNG4 GPKOW BRCC3 KCNC3 UBE2D1
ZBTB45 TTC28 AK7 KRT4 ST8SIA5 AIFM1 PLEKHG4 MRE11 FABP6 ATF6 GSTK1 SSUH2 CNIH4 SMIM1 FBXW7 PRSS35 FBXL14 LIPM TRIM54 PFN3 EHD1 ATP2B2 TK1 TTC9B KCTD17
ARL4D GGH ATP2A2 KRT35 SEC14L4 TLK1 PLEKHO1 PPIG POLDIP2 EIF2AK3 TAS2R14 JMJD4 MYF5 PALS2 POLR3G PLS1 SCAMP2 RIN3 GAPDH CCDC33 RIMKLA EIF1AX CTR9 UBA1 RHOU
HS6ST1 IFT70B ACVR1 FNDC4 TAX1BP3 KDM5C CBY2 SLC37A4 NUDT22 PPARGC1B TFIP11 CCDC169-SOHLH2 NDUFAF4 PRKD2 TAF1C SYTL1 MAP3K13 DMP1 RPF1 CORO1B CACNG3 ANKLE1 SLC25A3 HAL DHDH
APOBEC4 FAM78A FAR2 PTN C6orf120 PRRG2 SNTB2 FOXI2 THNSL1 GAPDHS ARB2A SYNJ2 NAIF1 HP C1orf210 MCU LYSMD1 ADAM23 KLHL27 DHX16 ADCK2 ZNF469 SPA17 HOXD12 RBAK
BAX RASA3 MMP24 ELP4 SGMS2 PGP MRGPRX1 NDST3 MRPL53 INPP5J RASGRP4 TRIM60 GCDH SUN2 MFAP4 TRAF2 P3H2 MAGEA10 CFAP57 VGLL3 PGBD5 FCER1A PTPRE MINDY3 PPIL4
SHPK KRT222 TAS2R4 NHP2 SPTY2D1 TFEB HMGCL TLR5 DDR2 CLDN23 ABO KLHL28 ICAM4 EID2 RANBP17 MYO6 GPAT2 DPF3 GNAL KCNA6 IMPA1 ENTR1 FZD1 ABLIM1 DNAI1
KLRD1 SDHAF2 RTF2 PKIB ATP6V0D2 C8B HEXIM1 ARC ACSM5 NUDT12 ST3GAL6 PIN1 SLC75A1 OTUD7B DNAJC28 PRAM1 MYRFL NOBOX RNF220 HOXB9 PIGB ZNF212 TMTC2 SLC50A1 DPY19L1
CD53 MROH6 RXFP4 CCNE1 SF3B5 MYOC PSD4 THEM6 FGF18 UBALD2 POFUT1 SYCN MAP1LC3A KHDC4 ICA1 LZTS2 MYBPHL NPHP4 FCAMR SLC25A5 UTS2R ZDHHC3 CKM EIF5B PLEKHD1
ASPRV1 TEX55 BTBD10 E2F4 ERF CAP2 ROBO4 DCP2 ZAR1 NOL8 UPP1 KCNQ3 USP15 ASB11 LOC100129520 S1PR4 ECM2 SRARP ARL14EP FCRL1 RASGEF1B ITPKA CLGN MAP1A ADAP1
TRADD WDR76 LRRC8E PHOSPHO1 CCDC174 PURB NRIP3 SCO1 ZFP37 FDXACB1 LCP1 ZRANB3 KLC3 NR6A1 PDCD10 PARD6A CPLX1 PATJ CABP7 STAR ZFP62 PRRT3 ERICH1 PABPC1 KRT15
PEX10 DCUN1D3 SPAG9 CAVIN3 ABCA5 KLHDC1 FUT2 GDNF MFRP ORAI2 CCDC85B OXR1 LRRC56 SLC5A6 ASXL1 TMEM52B RMC1 KCNA1 EHBP1 NCBP1 CCDC134 DIAPH1 MRPS24 EPOP RAB37
NMUR1 CERK KHDRBS3 RIPK1 DLG3 CCR1 TAMM41 PHF21B TP53INP2 BCO1 ZYX KIF20A GPD1 SMCR8 NEFL PYGO2 TCEANC2 PDE4A PCCB TMPRSS12 TEPSIN CXXC5 PLA2G4D CCDC14 TRMT13
DIO1 FAM131B ZBTB42 DGKZ MAS1 FMR1 ACTA1 FAM3B SGK2 RBM20 ADAD1 NDUFV1 HOXB5 ASIC4 SIGLEC8 SERPINB4 VSX1 COQ5 KCTD18 BRSK2 ANKRD33B CLMB USP31 EVPL PDE6C
ATP4B MED23 RFT1 AHDC1 NLRP4 STARD3 ITGB6 IMP3 HPGDS CERCAM FNTB HMGCR MGST3 CCDC171 MTMR2 PRRG4 ARHGEF2 POP5 CBLB STX8 ANXA6 ANGPTL6 CDK5RAP2 TIGAR EXOC3L1
PTAR1 LPCAT4 RASSF5 CDC40 NPM2 B2M SSC4D TMED5 GPR157 NCAPD2 TRIM37 DIPK1A ADGRG2 LCN10 GRM4 CCDC87 TASL PLAA TXNDC8 GRIN1 CCDC93 SYNGR4 ATP2C1 ADORA1 MYO18A
TCAP SOAT1 ARHGEF5 NUDT17 CEP76 ENO3 POLR1E TSFM OSTF1 PPIB NFIC DMAC1 PHACTR3 TMEM256 NPR3 SLC13A4 TRNP1 RUNX1T1 HOXA9 RNF157 SLC17A7 PRSS46P ATXN7L3 PCNX2 RAP1GDS1
TAF5L TMEM185A TTLL4 ARHGAP32 SYNDIG1L INSYN1 TSPO TGM1 TNS4 PGPEP1 CAMK1D PRKCD PROS1 IL9R FBXO2 GMPR2 MRC2 CELA2A SS18L2 CALHM6 PGS1 AGAP3 GPR18 COPS9 LAMP5
PNPT1 RETREG3 FOXR2 PPHLN1 LATS2 FITM2 ANAPC11 BRAF GRIN2A AK9 CHST14 HFE CLEC16A VWA5B1 CHD9 SEC13 PRSS58 IFT20 ZNF316 WDFY2 TPX2 HEG1 USP35 GPATCH1 PEX5L
SPDL1 PPA1 PEAK1 PIK3CB LZTS1 MED12 MED24 CIT RHOBTB1 TWIST1 MTHFD1L TLCD3A FABP2 SARM1 GATA6 MFAP1 DAZ2 RASSF3 THBS1 HEATR3 OCA2 ITGA6 ZC3H3 CAPN1 GHITM
KCNAB3 GIT1 TM4SF1 MBD1 MAP1LC3B NDUFB3 TUSC1 TWF1 LMTK2 KCNJ3 C15orf61 TAS1R2 INSC TMEM151A CD70 UBE4B DDA1 TAF3 TRMT2B HOXD1 SRGAP2 CNTN2 PLEKHA4 PAIP1 EML1
CNBP MYBL2 SMARCD1 CFAP53 CDC42BPA SLC26A9 C11orf87 RAPGEF2 SNX17 MGAT5B HECTD1 WDR89 RAPGEF1 CIPC ERO1B NAA50 TPGS1 FBXL9P TRNAU1AP APBA2 OXGR1 GPR158 CRIPT TREML2 EVC2
FBXO31 SURF2 CYFIP2 MLXIP TREH SLC10A5 SMTNL1 FRS2 RASEF BCL2L15 APBB1 JAKMIP2 SCUBE1 JPH1 SYTL3 PAX1 CDK11A RHBDD3 ASAP2 THAP12 VIRMA SUGCT NANOS2 ZNF778
